Organism: Danio rerio
Source: FishEnrichr library GO Biological Process GeneRIF
Set type: genes linked to the term through PubMed papers that mention both

Genes (10):
bmp2b, foxi1, wnt4, tet2, snai1b, vrtn, egfl7, nkd1, tet3, cxcl12a

Gene set: regulation of Wnt signaling pathway (GO:0030111)
